# Mesoderm, Trachea

Organism: Mus musculus
Source: CellMarker 2.0
Tissue: Trachea
Condition: normal

Marker genes (3):
- Gata4 (GATA binding protein 4): experiment (PMID 32855417)
- Wnt2 (WNT family member 2): experiment (PMID 32855417)
- Nkx6-1 (NK6 homeobox 1): experiment (PMID 32855417)

Cell Ontology: CL:0000222
Papers: Single cell transcriptomics identifies a signaling network coordinating endoderm and mesoderm diversification during foregut organogenesis. Nature communications 2020 (PMID 32855417)
